# GOCC_NUCLEAR_RIBONUCLEOPROTEIN_GRANULE

Organism: Homo sapiens
Source: MSigDB 2026.2.Hs, GO cellular component

nuclear ribonucleoprotein granule

Members (467):
ALYREF, PIAS2, ILRUN, BCAS2, PRCC, FBL, GTF2H4, NRIP1, RUVBL1, BCLAF3, ZC3H11A, RADX, CTR9, KLF15, BMP2K, RNF34, BRD1, EP400, RTEL1, SIRAL1, ZNF473, MECOM, SDCBP2, SFPQ, FBLL1,
THRAP3, CDC25C, PPP1R8, MEF2C, TGS1, ATXN2L, NR4A2, KAT6A, NRDE2, FAM76B, GATAD2B, EXOSC7, SMN2, LIMK1, NONO, EIF4A1, SNW1, ARGLU1, DKC1, EHMT2, SLU7, TCF12, RDM1, RREB1, API5,
MBD1, EWSR1, SF3A3, ZBTB16, UBASH3A, SREK1, HIF1A, YLPM1, HSPA1B, HSBP1, GARIN3, WRAP53, GTF2H2, FIBP, SNHG10, SETD1A, SEL1L2, NFKBIZ, NFATC4, RBM15B, CLK3, PRPF8, SDE2, SCNM1, WBP4,
PPP4R3B, CDK11B, DDX46, LUC7L2, PCBP1, CDK13, NOC3L, COP1, HSPA1A, SIRT7, EIF4ENIF1, PAK2, TOE1, RCHY1, SF3B1, HINFP, SAP18, DYRK1A, DGKQ, TRIM22, PRPF6, CDC40, NR4A1, NEK6, PRKAA1,
NPAT, NUDT21, PRPF3, GLI3, SARNP, BANP, ICE1, SOX2, SRPK1, ZNF830, PSKH1, THOC7, SYF2, TENM1, BCLAF1, S100A11, MAPK14, PDX1, NOP58, SRSF4, RBM4B, NSL1, THOC3, AKAP17A, POU4F2,
STK17A, HSF1, NR3C1, SNRNP70, CRAMP1, FEV, GLIS2, PHF5A, U2AF1, KMT2E, SMC4, CALML6, RAD18, SF3A1, EAPP, AR, RBM4, WT1, RBFOX1, RBBP6, SMN1, ELL, ZNF106, NR2F6, DUSP11,
LSG1, PABPN1, MAGOH, PKP1, ATPAF2, CCNL2, SPOP, SRSF3, CDK2, PIP5K1A, LITAF, ABITRAM, COIL, NR1H4, UNC45A, NPM1, TCIM, AP5Z1, GAR1, KAZN, RNF113A, COPS4, SMNDC1, TCP11L2, CBLL1,
ANGEL2, SRSF5, PRKAA2, ZBTB18, POMP, GRK5, SCARNA17, SRSF11, ZC3H13, VRK1, SON, HSPB6, DHX15, CIRSR, SNRPA1, PRKACA, NOP10, ZNF638, CNOT7, FOXO4, FBXL4, ZNF621, OGG1, SRSF7, CDC34,
CYGB, DHX9, IQCH, YTHDC1, EFTUD2, CXXC1, SYMPK, CACTIN, PRPF18, RBM8A, SRSF9, RBM27, SMC6, EIF4E, EAF2, TIA1, FTO, FYTTD1, HSF4, CDK12, SPRTN, RBM14, RBM11, ZC3H14, SRSF8,
SNRPC, IL15, UBL5, DHX36, GCAT, WRN, NEAT1, HBP1, SRSF2, ZC3H11C, WHR1, VPS72, CPSF6, PSME4, ARIH1, GCNT1, CLK2, PPIE, POLR2D, APBB1, ZNF446, SETD1B, WTAP, SMURF2, FAM76A,
RBM15, DZIP1, RMI2, GSC, PASD1, ZPR1, MBD4, USP36, RFXAP, GADD45A, U2AF1L4, ICE2, PIAS3, WAC, RBM10, RSBN1L, SMC5, H2AX, PRPF40A, S100PBP, HNRNPU, DDX5, IFI16, TKT, LSM10,
INPPL1, TCF15, TARDBP, PHF7, SRRM1, HABP4, LUC7L3, USH1G, CACNB4, HSPB7, PIN1, NXF1, ASCC2, EXO5, SGK1, HIPK1, OIP5, HDAC5, MEOX2, HSPB3, ALKBH5, HP1BP3, TFIP11, ATF4, CHTOP,
POLI, DDX17, CHD5, ZC3H11B, SAP130, CWC25, RBM25, VIRMA, RBM39, PATL1, ZC3H18, SMG7, ATOH8, USPL1, SRSF12, BCL6, THOC1, ACIN1, SRY, DDX42, CD274, SNRNP40, BAZ2A, ISG20, PPP1CC,
EPAS1, NHP2, ITPKC, APEX1, SCAPER, MORF4L1, CBX4, CRNKL1, THAP7, HEXIM2, ZNF217, TOPORS, PRPF4, BRD2, SNRPB2, JADE1, RSRC1, SRSF1, ADAMTS4, HIF3A, CDK11A, HOXA6, U2AF2, PPP1R16B, PNISR,
XPO1, TCERG1, BCL11A, NR0B1, ZNF821, EIF4A3, ELOA, SRSF6, PHAX, PIAS1, PARN, PRPF31, TRIM69, BNIP3L, PALB2, PLCB1, PSPC1, GATAD2A, PQBP1, MAML2, IL16, GPATCH2, TUT1, GEMIN4, MAML3,
RING1, CWC15, CSNK1A1, EAF1, ANKS1B, PPP4R3A, BARD1, DACH1, ESX1, ARL6IP4, CBY1, PNN, AK6, POLDIP3, AKAP8L, PRPF19, NDC80, MSX2, DGKZ, DYRK3, PPIG, TERT, SUMO1, BASP1, PYHIN1,
MTREX, FAM107A, TIMM50, H1-4, TMEM179B, CD2BP2, HNRNPM, SFMBT2, DAZAP2, LPXN, THOC6, ISY1, NSRP1, MAPK9, CASC3, HNRNPA2B1, MRTFB, C12orf57, SAP30BP, SNURF, AFF2, MAML1, SART1, FRG1, KIF22,
SART3, SRSF10, HMBOX1, SGO1, SMU1, HDAC4, SRRM2, ETAA1, IK, CWC22, LMNA, DDX39B, PRPF40B, PPIH, CRY2, METTL3, NUGGC, CCNL1, NXT1, CDC5L, THOC2, SCARNA5, PLRG1, RNPS1, ASCC1,
FMR1, PRP4K, PRKN, FANCG, SF3B2, SRP54, TAF5L, SRPK2, MSL1, PLAG1, SF3A2, ZC3H8, NCAPG2, LHPP, SNURFL, CDYL, ASCC3

Exact source: GO:0140168
